Relations of Saccharomyces cerevisiae GON7 in curated interaction databases, through Pathway Commons

GON7 interacts with CCR4 (BioGRID) [PMID 29158339]; CCT2 (IntAct) [PMID 19536198]; ESS1 (IntAct/BioGRID) [PMID 16606443]; NAB2 (BioGRID) [PMID 19840948]; SLF1 (BioGRID) [PMID 22271760]; SSA1 (IntAct) [PMID 19536198]; SSA2 (IntAct) [PMID 19536198].
GON7 is affected by divalent metal cation (IntAct) [PMID 14681455, 16564010, 16874308, 21183954, 25735745].